# 15159021-table2

Organism: Homo sapiens
Source: Harmonizome dataset GeneSigDB Published Gene Signatures
Set type: PubMedID
Association: gene-PubMedID associations by PubMedID of publication reporting gene signature
Measurement: association by data aggregation

Genes (22):
AKT3 SKP2 DUSP4 KCNJ15 ATF5 BCL2L1 IL24 CDC25A KRT6A CCNA1 EGFR EMP1 PPP1R15A EIF4A2 IL1A CCNE2 GTF2H1 EIF5 SLC4A2 KRT17 MAP3K2 CCNG2

Study: PMID:15159021
Link: http://genesigdb.org/genesigdb/signaturedetail.jsp?signatureId=15159021-table2
